Organism: Homo sapiens
Source: miEAA, miRWalk GO mature

microRNAs (22):
hsa-miR-335-5p hsa-miR-484 hsa-miR-124-3p hsa-miR-149-5p hsa-miR-29a-3p hsa-miR-769-3p hsa-miR-92a-3p hsa-miR-106a-5p hsa-miR-181a-5p hsa-miR-218-5p hsa-miR-133a-3p hsa-let-7b-5p hsa-miR-29b-3p hsa-miR-143-3p hsa-miR-324-5p hsa-miR-652-3p hsa-miR-615-3p hsa-miR-30d-5p hsa-miR-744-5p hsa-miR-106b-3p hsa-miR-193b-3p hsa-miR-29c-3p

microRNA set: GO0060351 cartilage development involved in endochondral bone morphogenesis
